# actin filament organization (GO:0007015)

Organism: Saccharomyces cerevisiae
Source: YeastEnrichr library GO Biological Process 2018
Set type: genes annotated to a Gene Ontology biological process

Genes (41):
- AKL1 (serine/threonine protein kinase AKL1)
- ARC18 (Arc18p)
- ARC40 (Arc40p)
- ARK1 (serine/threonine protein kinase ARK1)
- ARP2 (actin-related protein 2)
- ARP3 (actin-related protein 3)
- BNI1 (formin BNI1)
- BZZ1 (Bzz1p)
- CDC42 (Rho family GTPase CDC42)
- COF1 (cofilin)
- CRN1 (coronin)
- END3 (End3p)
- ENT1 (epsin)
- ENT2 (epsin)
- ENT3 (Ent3p)
- ENT4 (Ent4p)
- LAS17 (actin-binding protein LAS17)
- LSB5 (Lsb5p)
- PBS2 (mitogen-activated protein kinase kinase PBS2)
- PKC1 (protein kinase C)
- PPH21 (phosphoprotein phosphatase 2A catalytic subunit PPH21)
- PPH22 (phosphoprotein phosphatase 2A catalytic subunit PPH22)
- PRK1 (serine/threonine protein kinase PRK1)
- RDI1 (Rdi1p)
- RGA1 (GTPase-activating protein RGA1)
- RHO1 (Rho family GTPase RHO1)
- RHO2 (Rho family GTPase RHO2)
- RHO3 (Rho family GTPase RHO3)
- RHO4 (Rho family GTPase RHO4)
- RHO5 (Rho family GTPase RHO5)
- SAC6 (fimbrin)
- SCD5 (Scd5p)
- SCP1 (Scp1p)
- SIW14 (putative tyrosine protein phosphatase SIW14)
- SLA2 (Sla2p)
- SRV2 (adenylate cyclase-binding protein)
- TPM1 (tropomyosin TPM1)
- TPM2 (tropomyosin TPM2)
- TWF1 (twinfilin TWF1)
- WHI2 (Whi2p)
- YSC84 (Ysc84p)
